Organism: Xenopus tropicalis
Source: Alliance of Genome Resources disease annotations
Evidence codes: IEA electronic annotation

Associated genes (1):
- nup188 (nucleoporin 188kDa): implicated via orthology, IEA based on NUP188 (Hsa), Nup188 (Dme)

Disease: Sandestig-Stefanova syndrome
A syndrome that is characterized by microcephaly, trigonocephaly, congenital cataracts, microphthalmia, facial findings, camptodactyly, periventricular white matter loss, thin corpus callosum, delayed myelination, and poor prognosis and that has material basis in homozygous mutation in the NUP188 gene on chromosome 9q34.
Identifier: DOID:0081272
Synonyms: SANDSTEF
Parent terms: is a autosomal recessive disease; is a syndrome; is a Congenital, Hereditary, and Neonatal Diseases and Abnormalities
